# RITS complex assembly

Organism: Nakaseomyces glabratus CBS 138
Source: Gene Ontology annotations
Aspect: biological process
Evidence codes: IEA electronic annotation

The aggregation, arrangement and bonding together of a set of components to form a RITS complex.

Genes annotated directly (1):
- SGF73 (deubiquitination module subunit SGF73): acts upstream of or within, IEA

Identifier: GO:1904802
Synonyms: RITS complex formation
Parent terms: is a protein-RNA complex assembly
